Organism: Canis lupus familiaris
Source: Gene Ontology annotations
Aspect: molecular function
Evidence codes: IBA biological aspect of ancestor; IEA electronic annotation

Genes annotated directly (1):
- SLC5A11 (solute carrier family 5 member 11): enables, IBA; IEA

Further genes annotated to more specific terms (2):
- SLC5A3 (solute carrier family 5 member 3)
- SLC2A13 (solute carrier family 2 member 13)

GO term: myo-inositol transmembrane transporter activity
Enables the transfer of myo-inositol from one side of a membrane to the other. Myo-inositol is 1,2,3,4,5/4,6-cyclohexanehexol, a growth factor for animals and microorganisms.
Identifier: GO:0005365
Synonyms: vitamin Bh transporter activity
Parent terms: is a polyol transmembrane transporter activity
Child terms with annotated genes: myo-inositol:proton symporter activity (1); myo-inositol:sodium symporter activity (1)
